Lasioglossum laticeps: curated Gene Ontology annotations
Source: UniProt-GOA
Evidence codes: EXP inferred from experiment

extracellular region (cellular component, GO:0005576)
- C0HK43 (Lasioglossin-2): located in, EXP PMID:19591185
- C0HK42 (Lasioglossin-1): located in, EXP PMID:19591185
- C0HK44 (Lasioglossin-3): located in, EXP PMID:19591185
